GO term: clathrin vesicle coat
Species: Drosophila melanogaster
Database: Gene Ontology annotations
Description: A clathrin coat found on a vesicle.
Identifier: GO:0030125
Parent terms: is a clathrin coat; is a vesicle coat; part of clathrin-coated vesicle membrane
Child terms with annotated genes: clathrin coat of endocytic vesicle (6); clathrin coat of trans-Golgi network vesicle (11)
Aspect: cellular component
Evidence codes: IBA biological aspect of ancestor; IDA direct assay; ISS sequence or structural similarity; NAS non-traceable author statement

Genes annotated directly (5):
- CG9132 (uncharacterized protein): part of, IBA; ISS PMID:14555962
- Chc (Clathrin heavy chain): part of, NAS PMID:18356056
- Clc (Clathrin light chain): part of, IDA PMID:17014698; NAS PMID:18356056; IBA
- lqf (liquid facets): part of, IBA
- lqfR (liquid facets-Related): part of, IBA

Further genes annotated to more specific terms (10):
- Afti (Aftiphilin)
- AP-1-2beta (Adaptor Protein complex 1/2, beta subunit)
- AP-1gamma (Adaptor Protein complex 1, gamma subunit)
- AP-1mu (Adaptor Protein complex 1, mu subunit)
- AP-1sigma (Adaptor Protein complex 1, sigma subunit)
- AP-2alpha (Adaptor Protein complex 2, alpha subunit)
- AP-2mu (Adaptor Protein complex 2, mu subunit)
- AP-2sigma (Adaptor Protein complex 2, sigma subunit)
- stnB (stoned B)
- VAChT (Vesicular acetylcholine transporter)
